Organism: Homo sapiens
Source: Harmonizome dataset GeneRIF Biological Term Annotations
Set type: biological term
Association: gene-biological term associations from literature-supported statements describing functions of genes
Measurement: association by literature curation

Genes (157):
AAAS, ABCC2, ABL1, ACTA1, ANKLE2, ANXA1, ANXA11, ANXA4, ANXA5, ANXA6, APEX1, APOA1, APOB, APOE, ARFGEF1, AURKB, AXL, BANF1, BCL10, BRAP, BST2, CASP3, CCR4, CCR5, CD14,
CD209, CD28, CD4, CD46, CD55, CD59, CD63, CD81, CD9, CDCA2, CENPF, CFL1, CLEC4C, CNEP1R1, CSE1L, CSF1, CTLA4, CTNNB1, CXCL8, CXCR4, DHCR7, DLG1, DMBT1, EDNRA, EFNB2,
EGFR, EIF2AK3, EMD, EPB41, ERVW-1, ESR1, EVPL, FBL, FLVCR1, FOS, GAS6, GATA6, GMCL1, HDAC3, HLA-B, HMG20A, HSPA5, HSPB1, HTN3, IL13, INS, IQGAP1, ITGAL, ITPKB, JUN,
KCNH1, KCNN3, KIF5B, KLHL14, KRT10, LBR, LCE3D, LGALS1, LMNA, LMNB1, LMNB2, LRP1, MAP3K12, MAPK1, MAPK3, MBL2, MBTPS1, MOG, MTDH, MVP, NCR2, NDC1, NEU1, NEU3, NUCLEOLIN,
NUMA1, NUP155, NUP42, NUP62, PDCD6IP, PF4, PIK3CB, PIK3CG, PILRA, PLIN3, PLPP7, POM121, PPL, PRKCH, PRKCZ, RAB5A, RAN, RCC1, REEP3, REEP4, SCARB1, SEH1L, SFTPD, SIVA1, SLC1A5,
SLC20A1, SLC2A1, SPANXA1, SPRR3, SRC, SUMO1, SUMO2, SUMO3, SUN1, SUN2, SYNE1, SYNE2, TGM3, TLR1, TLR2, TLR3, TLR4, TM7SF2, TMEM201, TMEM43, TMPO, TNFRSF14, TNPO3, TOR1A, TOR1AIP1,
TRIM5, TRO, TSPO, UBC, VAPB, VRK1, XCL1

Gene set: envelope
A multilayered structure surrounding all or part of a cell; encompasses one or more lipid bilayers, and may include a cell wall layer; also includes the space between layers. (Gene Ontology, GO_0031975)
